GeneRIF Biological Term Annotations
Organism: Homo sapiens
Source: Harmonizome
Statements describing functions of genes distilled from biomedical publications

## fdxr
ferredoxin reductase. This gene encodes a mitochondrial flavoprotein that initiates electron transport for cytochromes P450 receiving electrons from NADPH. Multiple alternatively spliced transcript variants have been found for this gene. [provided by RefSeq, Apr 2012] (NCBI Entrez Gene Database, 2232)
Genes: FDX1, FDXR, FHIT, SF1

## ctns
Genes: CTNS, NEWENTRY

## pi3kakterk12
Genes: CCL20, CXCL8

## rgs7
regulator of G-protein signaling 7.  (NCBI Entrez Gene Database, 6000)
Genes: CHRM3, OPN3, RGS7, RGS9, SNAPIN, ZDHHC2

## anhidrosis
OMIM mapping confirmed by DO. [SN]. (Human Disease Ontology, DOID_11156)
Genes: AQP5, CHRM3, IKBKG, ITPR2, NTRK1, PKLR

## hmha1
histocompatibility (minor) HA-1.  (NCBI Entrez Gene Database, 23526)
Genes: ARHGAP1, BCL2A1, ARHGAP45

## slc4a7nek10
Genes: BRCA1, BRCA2

## tfgbeta1
Genes: FURIN, HIF1A

## lor
loricrin. This gene encodes loricrin, a major protein component of the cornified cell envelope found in terminally differentiated epidermal cells. Mutations in this gene are associated with Vohwinkel's syndrome and progressive symmetric erythrokeratoderma, both inherited skin diseases. [provided by RefSeq, Jul 2008] (NCBI Entrez Gene Database, 4014)
Genes: CDSN, KRT9, LORICRIN, SPRR1A

## ncf1
neutrophil cytosolic factor 1. The protein encoded by this gene is a 47 kDa cytosolic subunit of neutrophil NADPH oxidase. This oxidase is a multicomponent enzyme that is activated to produce superoxide anion. Mutations in this gene have been associated with chronic granulomatous disease. [provided by RefSeq, Jul 2008] (NCBI Entrez Gene Database, 653361)
Genes: CYBA, CYBB, NCF1, NCF1C, NCF2, NFKB1

## bbs1
Bardet-Biedl syndrome 1. Mutations in this gene have been observed in patients with the major form (type 1) of Bardet-Biedl syndrome. The encoded protein may play a role in eye, limb, cardiac and reproductive system development. [provided by RefSeq, Jul 2008] (NCBI Entrez Gene Database, 582)
Genes: BBS1, BBS4, OFD1

## cdk15
cyclin-dependent kinase 15.  (NCBI Entrez Gene Database, 65061)
Genes: CDK1, CDK5

## cbx7
chromobox homolog 7.  (NCBI Entrez Gene Database, 23492)
Genes: CBX7, CDH1, CDKN2A, CDKN2B-AS1, HDAC2, MIR9-1

## phldb1
pleckstrin homology-like domain, family B, member 1.  (NCBI Entrez Gene Database, 23187)
Genes: ARCN1, CXCR5, DDX6, INS, PHLDB1, PHLDB2

## kctd3
potassium channel tetramerization domain containing 3.  (NCBI Entrez Gene Database, 51133)
Genes: HCN3, KCTD3

## cyp51
Genes: CREB1, CYP51A1, EPAS1, FOXO4, SREBF2

## amyloids
Genes: APP, GCG, PRNP, SEMG1, SEMG2

## conceptus
A fertilized egg, embryo, or fetus. (BRENDA Tissue and Enzyme Source Ontology, BTO_0003834)
Genes: CD4, IL2RA, PRR15, PTGER2, PTGS2

## cytokeratin10
Genes: KRT10, TIMP1

## gcm2
Genes: CASR, GCM2, LRP5

## ftc133
Genes: THBS1, TP53

## cyp3a511
Genes: CYP3A4, CYP3A5

## mb1
Genes: CD79A, ESR2, FBXW7, PAX5, PSMB5

## pul117
Genes: MCM2, MCM4

## ccr5tropic
Genes: CCR5, CD4, CXCR4

## aluyb8mutyh
Genes: MUTYH, NUDT1, OGG1

## dnttip1
deoxynucleotidyltransferase, terminal, interacting protein 1. DNTTIP1 binds DNA and enhances the activity of terminal deoxynucleotidyltransferase (TDT, or DNTT; MIM 187410), a DNA polymerase that catalyzes the polymerization of DNA in the absence of a DNA template (Yamashita et al., 2001 [PubMed 11473582]).[supplied by OMIM, Mar 2008] (NCBI Entrez Gene Database, 116092)
Genes: DNTTIP1, MIDEAS

## snrpa1
small nuclear ribonucleoprotein polypeptide A'.  (NCBI Entrez Gene Database, 6627)
Genes: RNU2-1, SNRPA1, SNRPB2

## ift88
intraflagellar transport 88. This gene encodes a member of the tetratrico peptide repeat (TPR) family. Mutations of a similar gene in mouse can cause polycystic kidney disease. Two transcript variants encoding distinct isoforms have been identified for this gene. [provided by RefSeq, Jul 2008] (NCBI Entrez Gene Database, 8100)
Genes: IFT88, OFD1, WNT3A

## fxn
frataxin. This nuclear gene encodes a mitochondrial protein which belongs to FRATAXIN family. The protein functions in regulating mitochondrial iron transport and respiration. The expansion of intronic trinucleotide repeat GAA results in Friedreich ataxia. Alternative splicing results in multiple transcript variants. [provided by RefSeq, Jun 2009] (NCBI Entrez Gene Database, 2395)
Genes: CTCF, FMR1, FXN, SRF, TFAP2A, VTRNA2-1

